Organism: Rattus norvegicus
Source: Gene Ontology annotations
Aspect: biological process
Evidence codes: IBA biological aspect of ancestor; IDA direct assay

Genes annotated directly (1):
- Gcdh (glutaryl-CoA dehydrogenase): involved in, IDA PMID:6895440; IBA

Further genes annotated to more specific terms (11):
Acat1, Acsl1, Acsl4, Acsl5, Acsl6, Elovl1, Elovl3, Elovl4, Elovl5, Elovl6, Elovl7

GO term: fatty-acyl-CoA biosynthetic process
The chemical reactions and pathways resulting in the formation of a fatty-acyl-CoA, any derivative of coenzyme A in which the sulfhydryl group is in thiolester linkage with a fatty-acyl group.
Identifier: GO:0046949
Synonyms: fatty acyl CoA biosynthetic process; fatty-acyl-CoA anabolism; fatty-acyl-CoA biosynthesis; fatty-acyl-CoA formation; fatty-acyl-CoA synthesis
Parent terms: is a fatty-acyl-CoA metabolic process; is a acyl-CoA biosynthetic process; is a fatty acid derivative biosynthetic process
Child terms with annotated genes: long-chain fatty-acyl-CoA biosynthetic process (10); propionyl-CoA biosynthetic process (1)
